Organism: Homo sapiens
Source: Enrichr library Jensen TISSUES
Set type: genes or proteins expressed in a tissue or cell type
Resource: http://tissues.jensenlab.org/

Genes (9):
- AMH (anti-Mullerian hormone)
- HSA-MIR-136-5P
- UTF1 (undifferentiated embryonic cell transcription factor 1)
- BTBD16 (BTB domain containing 16)
- ZBTB16 (zinc finger and BTB domain containing 16)
- TMEM184A (transmembrane protein 184A)
- TDRD9 (tudor domain containing 9)
- GTSF1L (gametocyte specific factor 1 like)
- KLHL8 (kelch like family member 8)

Gene list: Gonocyte
